Organism: Danio rerio
Source: Gene Ontology annotations
Aspect: molecular function
Evidence codes: IEA electronic annotation

Genes annotated directly (1):
- gsto2 (glutathione S-transferase omega 2): enables, IEA

GO term: glutathione dehydrogenase (ascorbate) activity
Catalysis of the reaction: dehydroascorbate + 2 glutathione = L-ascorbate + glutathione disulfide.
Identifier: GO:0045174
Synonyms: dehydroascorbate reductase activity
Parent terms: is a glutathione disulfide oxidoreductase activity; is a antioxidant activity; is a oxidoreductase activity, acting on a sulfur group of donors, quinone or similar compound as acceptor
